Gene list: celsr1
Organism: Homo sapiens
Source: Harmonizome dataset GeneRIF Biological Term Annotations
Set type: biological term
Association: gene-biological term associations from literature-supported statements describing functions of genes
Measurement: association by literature curation
cadherin, EGF LAG seven-pass G-type receptor 1. The protein encoded by this gene is a member of the flamingo subfamily, part of the cadherin superfamily. The flamingo subfamily consists of nonclassic-type cadherins; a subpopulation that does not interact with catenins. The flamingo cadherins are located at the plasma membrane and have nine cadherin domains, seven epidermal growth factor-like repeats and two laminin A G-type repeats in their ectodomain. They also have seven transmembrane domains, a characteristic unique to this subfamily. It is postulated that these proteins are receptors involved in contact-mediated communication, with cadherin domains acting as homophilic binding regions and the EGF-like domains involved in cell adhesion and receptor-ligand interactions. This particular member is a developmentally regulated, neural-specific gene which plays an unspecified role in early embryogenesis. [provided by RefSeq, Jul 2008] (NCBI Entrez Gene Database, 9620)

Genes (2):
CELSR1 VANGL2
